breast carcinoma
Mus musculus, Rat Genome Database disease ontology annotations

A breast cancer that has material basis in abnormally proliferating cells derives from epithelial cells.

Identifier: DOID:3459
Synonyms: breast carcinomas; carcinoma of breast; human mammary carcinoma; human mammary carcinomas; mammary carcinoma
Parent terms: is a breast cancer; is a carcinoma
Child terms with annotated genes: breast lobular carcinoma (15); breast ductal carcinoma (79); breast adenocarcinoma (14); breast metaplastic carcinoma (1); Ehrlich tumor carcinoma (3); bilateral breast cancer (12); female breast carcinoma (1); sporadic breast cancer (4); breast carcinoma in situ (58); Invasive Breast Carcinoma (2)
Evidence codes: IMP mutant phenotype; ISO sequence orthology

Genes annotated directly (174):
- Dcn: ISO PMID:18688028
- Stag1: ISO from ClinVar PMID:25741868
- Zap70: ISO from ClinVar PMID:25741868
- Met: ISO from ClinVar PMID:21774103
- Pla2g6: ISO from ClinVar PMID:16783378
- Rint1 (RAD50 interactor 1): ISO from ClinVar PMID:25741868
- Chd7: ISO from ClinVar PMID:15300250
- Fgfr3: ISO from ClinVar PMID:28492532
- Rb1: ISO from ClinVar PMID:25741868
- Egfr: ISO PMID:18413808 | disease progression, ISO PMID:18522728
- Abcg2: ISO PMID:11948115
- Ep300: ISO PMID:12725419
- Pdgfrb: disease progression, ISO PMID:16741576
- Amacr: severity, ISO PMID:15941950
- Fgfr4: ISO from ClinVar PMID:25741868
- Fn1: ISO from ClinVar PMID:28492532
- Sdha: ISO from ClinVar PMID:25741868
- Hdac1: ISO PMID:16172792
- Sptbn2: ISO from ClinVar PMID:28492532
- Smad2: disease progression, ISO PMID:11809701
- Cdc25a: disease progression, ISO PMID:19555767
- Cdh13: ISO PMID:11389090
- Birc7: disease progression, ISO PMID:31964418
- Twist1: exacerbates, ISO PMID:27524420
- Pik3ca (phosphatidylinositol-4,5-bisphosphate 3-kinase catalytic subunit alpha): ISO from ClinVar PMID:15016963
- Crp: severity, ISO PMID:14648971
- Thoc5: ISO PMID:16959974
- Foxa1: ameliorates, ISO PMID:27524420
- Rad51c: ISO from ClinVar PMID:20400964
- Apex1: disease progression, ISO PMID:11748448
- Myh11: ISO from ClinVar PMID:25741868
- Plk3: disease progression, ISO PMID:15785925
- Palb2: ISO from ClinVar PMID:17200668
- Scn5a (sodium channel, voltage-gated, type V, alpha): ISO from ClinVar PMID:11535573
- Crebbp: ISO from ClinVar PMID:25741868
- Cacna2d1: ISO from ClinVar PMID:20817017
- Smad4: ISO from ClinVar PMID:25741868
- Terc: disease progression, ISO PMID:12237877; ISO PMID:16841302
- Nme1: ISO PMID:9036878
- Smarce1: ISO from ClinVar PMID:28492532
- Stk11: ISO from ClinVar PMID:10780518; ISO PMID:16785781; ISO from ClinVar PMID:25741868
- Birc5: exacerbates, ISO PMID:31964418
- Mdc1: ISO PMID:17546051
- Kdr: severity, ISO PMID:12378509
- Plcg1: ISO PMID:1683701
- Msh6: ISO from ClinVar PMID:10537275; ISO from ClinVar PMID:11470537; ISO PMID:16996262; 1 more
- Ptch1: ISO from ClinVar PMID:25741868
- Kdm5c: ISO from ClinVar PMID:15586325
- Cd9: disease progression, ISO PMID:16132579
- Parl: severity, ISO PMID:24185965
- Myd88: ameliorates, IMP PMID:22088941 | treatment, IMP PMID:20823152
- Ptch2: ISO from ClinVar PMID:25741868
- Atr: ISO from ClinVar PMID:25741868
- Pold1: ISO from ClinVar PMID:25559809
- Rad50 (RAD50 double strand break repair protein): ISO from ClinVar PMID:19409520
- Fzd1: ISO PMID:15492823
- Pomt2: ISO from ClinVar PMID:15894594
- Cdc25b: disease progression, ISO PMID:15550849
- Cyp1b1: ISO from ClinVar PMID:10655546
- Adam28: ISO PMID:29882245
- Cyp24a1: ISO PMID:16180015
- Vegfc: ISO PMID:19382240
- Casp3: disease progression, ISO PMID:12107344
- Epcam (epithelial cell adhesion molecule): ISO from ClinVar PMID:25741868
- Ash1l: ISO from ClinVar PMID:23033978
- Apob: ISO from ClinVar PMID:26467025
- Atm: ISO from ClinVar PMID:10330348 | disease progression, ISO PMID:10748873
- Abce1: ISO PMID:23556449
- Atp7b: severity, ISO PMID:11802810
- Cdh1: ISO from ClinVar PMID:19139070
- Abl2: ISO from ClinVar PMID:23707396
- mt-Nd1: ISO from ClinVar PMID:25741868
- Kdm6b (KDM1 lysine (K)-specific demethylase 6B): ISO PMID:23152497
- Xiap: exacerbates, ISO PMID:31964418
- Ddx41: ISO from ClinVar PMID:25741868
- Trp53: ISO from ClinVar PMID:10411893
- Brca1: ISO from ClinVar PMID:11044645 | disease progression, ISO PMID:18400253
- Pms2: ISO from ClinVar PMID:16199547
- Klk6: ISO PMID:18992199
- Gnb1: ISO from ClinVar PMID:25741868
- Tfrc: ISO PMID:11497259
- H2-Eb1: ISO PMID:15382064
- Dicer1: ISO from ClinVar PMID:19556464
- Rrm2b: ISO from ClinVar PMID:18504129
- Igf2r: ISO PMID:29940770
- Nf1: ISO from ClinVar PMID:10678181
- Bin1: ISO PMID:10652430
- Tert: ISO from ClinVar PMID:15814878
- Prss8: ISO PMID:11774283
- Timp3 (tissue inhibitor of metalloproteinase 3): ISO PMID:18205041 | disease progression, ISO PMID:17032447
- Pole (polymerase (DNA directed), epsilon): ISO from ClinVar PMID:16199547
- Stat1: disease progression, ISO PMID:12374673
- Fgf2: disease progression, ISO PMID:8532703
- Rrm2: ISO PMID:21556566
- Alk: ISO from ClinVar PMID:25741868
- Chd8: ISO from ClinVar PMID:22495309
- Bard1: ISO from ClinVar PMID:16199547
- Dync1h1: ISO from ClinVar PMID:21076407
- Ca9: disease progression, ISO PMID:17245699
- Brip1: ISO from ClinVar PMID:16116423; ISO PMID:18345034
- Cxcl12: susceptibility, ISO PMID:15978329
- Eno2: ISO PMID:16608642
- Sdhc (succinate dehydrogenase complex, subunit C, integral membrane protein): ISO from ClinVar PMID:25741868
- Mlh1: ISO from ClinVar PMID:10573010
- Sdhd (succinate dehydrogenase complex, subunit D, integral membrane protein): ISO from ClinVar PMID:22517554
- Bcl2l10: treatment, ISO PMID:22207111
- Fas: ISO PMID:15792116
- Abraxas1: ISO from ClinVar PMID:25503501
- Mtus1: ISO PMID:19794912
- Set: ISO from ClinVar PMID:25741868
- Tyr: ISO from ClinVar PMID:25577957
- Fbxo11: ameliorates, ISO PMID:25203322
- Acd: ISO from ClinVar PMID:28492532
- Cd59b: disease progression, ISO PMID:12898600
- Nthl1: ISO from ClinVar PMID:25741868
- Cd82 (CD82 antigen): ISO PMID:15958618
- Kmt2c (lysine (K)-specific methyltransferase 2C): ISO from ClinVar PMID:22726846
- Bmpr1a: ISO from ClinVar PMID:11536076
- Birc3: ameliorates, ISO PMID:31964418
- Zfhx3: disease progression, ISO PMID:15671546
- Lzts1: ISO PMID:18686028
- Mutyh: ISO from ClinVar PMID:11818965
- Srd5a1: ISO PMID:15212687
- Fancm (Fanconi anemia, complementation group M): ISO from ClinVar PMID:17289582
- Pten: ISO from ClinVar PMID:16773562
- Adnp (activity-dependent neuroprotective protein): ISO from ClinVar PMID:24531329
- Mitf: ISO from ClinVar PMID:10578055
- Psmb9: ISO PMID:21889127
- Tnxb: ISO from ClinVar PMID:25741868
- Ncoa3 (nuclear receptor coactivator 3): severity, ISO PMID:12725419
- Afdn: disease progression, ISO PMID:16819513
- Pot1a: ISO from ClinVar PMID:25741868
- Trpv4: ISO from ClinVar PMID:20503319
- Esr1: disease progression, ISO PMID:15355923 | severity, ISO PMID:18234277
- Brca2: ISO from ClinVar PMID:1044354
- Mmp14 (matrix metallopeptidase 14 (membrane-inserted)): disease progression, ISO PMID:9158005
- Cdk4: ISO PMID:9916925
- Cav1: ISO PMID:11289096; ISO PMID:17915016; ISO from ClinVar PMID:25741868
- Kmt2d: ISO PMID:20433758
- Xrcc2: ISO from ClinVar PMID:28492532
- Ncoa1: severity, ISO PMID:17902051
- Cacna1h: ISO from ClinVar PMID:25741868
- Plk1: severity, ISO PMID:15785925
- Ctcf: ISO PMID:15354217
- Rhoa: ISO PMID:17007568
- Smarca4: ISO from ClinVar PMID:21163964
- Msh2: ISO from ClinVar PMID:12660027; ISO PMID:16996262 | disease progression, ISO PMID:10769643 | severity, ISO PMID:17394628
- Sox4: ISO PMID:29882245
- Col1a2: ISO from ClinVar PMID:25741868
- Thrb: ISO PMID:2573734
- Mre11a (MRE11A homolog A, double strand break repair nuclease): ISO PMID:14511253; ISO PMID:19383352; ISO from ClinVar PMID:23080121
- Naip2: disease progression, ISO PMID:31964418
- Chek2: ISO from ClinVar PMID:10617473
- Tsc2: ISO from ClinVar PMID:25741868
- Gigyf1: ISO from ClinVar PMID:25741868
- Ercc4 (excision repair cross-complementing rodent repair deficiency, complementation group 4): ISO from ClinVar PMID:20221251
- Hbb-b1: ISO from ClinVar PMID:1353069
- Mlh3: ISO from ClinVar PMID:25741868
- Cd46: ISO PMID:7532466 | disease progression, ISO PMID:15378282
- Axin2: ISO from ClinVar PMID:25741868
- Fzd2 (frizzled class receptor 2): ISO PMID:15492823
- Cbx7: severity, ISO PMID:21779448
- Wnt2: disease progression, ISO PMID:7903963
- Ddr1: IMP PMID:29483153; ISO PMID:21499918
- Slx4: ISO from ClinVar PMID:25741868
- Snw1: severity, ISO PMID:24150787
- Nqo2: disease progression, ISO PMID:21351093
- Pdgfra: disease progression, ISO PMID:16741576
- Bcl2l1 (BCL2-like 1): ISO PMID:16886624
- Srd5a2: ISO PMID:15212687
- Mybpc3: ISO from ClinVar PMID:16181148
- Th: ISO from ClinVar PMID:26467025
- Ganab: ISO from ClinVar PMID:25741868
- Cadm1 (cell adhesion molecule 1): severity, ISO PMID:17260099

Genes annotated directly: ISO from ClinVar (7):
- Cd55 (CD55 molecule, decay accelerating factor for complement)
- Efcab5 (EF-hand calcium binding domain 5)
- Glmn (glomulin, FKBP associated protein)
- Hsf4 (heat shock transcription factor 4)
- Myo6 (myosin VI)
- Pou1f1 (POU domain, class 1, transcription factor 1)
- Prc1 (protein regulator of cytokinesis 1)

Shown not to apply (1):
- Kdr : no association, ISO PMID:15753992

Further genes annotated to more specific terms (133):
Abcb1a, Acod1, Adgrb1, Ager, Agtr1a, Agtr2, Akr1c18, Akt1, Ang, Anxa1, Anxa2, Apc, Ar, Areg, Arpc2, Atf4, Aurka, Bag1, Bcar1, Bcl2, Bnip3, Brms1, Bsg, Casp6, Cat,
Ccl5, Ccn6, Ccnd1, Ccnd2, Ccnd3, Ccne1, Ccng1, Cd274, Cd40, Cd40lg, Cd44, Cdkn1a, Cdkn2a, Ceacam20, Cldn4, Clu, Crkl, Csnk1e, Ctnna1, Ctnnb1, Dlg1, Ebag9, Erbb2, Erbb3, Erbb4,
Ezh2, Fasl, Fgd1, Fgfr2, Fhit, Flt1, Fosl1, Foxc1, Gen1, H19, Hif1a, Hoxb13, Hoxb7, Hsd17b1, Il13, Il18, Inha, Jup, Kiss1, Kit, Klk10, Ksr1, Ldhb, Lztr1, Map2k4,
Mc1r, Mier3, Mmp13, Mmp2, Mmp9, Muc1, Mxi1, Myh9, Nbn, Ncoa4, Nefl, Nfkb2, Nherf1, Notch4, Ntrk3, Pak2, Pax7, Pcna, Pgr, Phb1, Plk4, Ppp1r12b, Prkca, Prkci, Ptger1,
Ptges, Ptgs2, Ptk2, Rad54l, Rela, Rictor, Runx3, Sdhb, Serpinb5, Slc2a1, Slco1b2, Snta1, Socs1, Socs2, Socs3, Sod2, Src, St14, Stat5a, Tff1, Timp2, Timp4, Tmbim6, Tnf, Tnfrsf10b,
Top2a, Trp53bp2, Trp73, Tymp, Ubr5, Vegfa, Wif1, Xrcc1
